# PD004350

Organism: Homo sapiens
Source: Probes & Drugs

Targets (5):
- MMP3 (matrix metallopeptidase 3): biochemical pActivity 5.35
- MMP1 (matrix metallopeptidase 1): biochemical pActivity 7.6
- MMP2 (matrix metallopeptidase 2): biochemical pActivity 6.94
- MMP8 (matrix metallopeptidase 8): biochemical pActivity 7.85
- MMP7 (matrix metallopeptidase 7): biochemical pActivity 6.07
